# OASL

Organism: Homo sapiens
Source: miEAA, miRTarBase mature

microRNAs (3):
hsa-miR-1-3p, hsa-miR-146a-5p, hsa-miR-124-3p
